Disease: Cataract microcornea syndrome
Species: Homo sapiens
Database: DisGeNET, curated associations
UMLS: C1861829
Class: Disease or Syndrome

Associated genes (9):
- GJA8 (gap junction protein alpha 8): score 0.61; CTD, GENOMICS_ENGLAND, ORPHANET; 3 papers
- CRYBB1 (crystallin beta B1): score 0.33; ORPHANET; 2 papers
- ABCA3 (ATP binding cassette subfamily A member 3): score 0.31; GENOMICS_ENGLAND; 1 papers
- CRYAA (crystallin alpha A): score 0.31; ORPHANET; 3 papers
- CRYBA4 (crystallin beta A4): score 0.30; ORPHANET; 1 papers
- CRYBB2 (crystallin beta B2): score 0.30; ORPHANET; 1 papers
- CRYGC (crystallin gamma C): score 0.30; ORPHANET; 2 papers
- CRYGD (crystallin gamma D): score 0.30; ORPHANET; 1 papers
- MAF (MAF bZIP transcription factor): score 0.30; ORPHANET; 1 papers
